Organism: Sus scrofa
Source: Gene Ontology annotations
Aspect: molecular function
Evidence codes: IEA electronic annotation; ISS sequence or structural similarity

Genes annotated directly (1):
- APOE (apolipoprotein E): enables, IEA; ISS

Genes annotated directly: enables, IEA (9):
- AZU1 (azurocidin 1)
- CHRD (chordin)
- COMP (cartilage oligomeric matrix protein)
- FBLN7 (fibulin 7)
- HPSE2 (heparanase 2 (inactive))
- HRG (histidine rich glycoprotein)
- LPL (lipoprotein lipase)
- PLA2G2D (phospholipase A2 group IID)
- PTPRC (protein tyrosine phosphatase receptor type C)

GO term: heparan sulfate proteoglycan binding
Binding to a heparan sulfate proteoglycan, any proteoglycan containing heparan sulfate as the glycosaminoglycan carbohydrate unit.
Identifier: GO:0043395
Parent terms: is a proteoglycan binding
